Organism: Homo sapiens
Source: Enrichr library DisGeNET
Set type: genes associated with a disease
Resource: https://www.disgenet.org

Genes (638):
ABCA1, ABCB1, ABCC3, ABCG8, ACACB, ACE, ACE2, ACKR3, ACR, ACTA2, ACTB, ACTN4, ADAM10, ADAM17, ADAM19, ADD1, ADIPOQ, ADM, ADRA1A, ADRA1B, ADRA2B, ADRB2, AFP, AGER, AGT,
AGTR1, AHI1, AHR, AHSG, AKR1B1, AKT1, ALAD, ALB, ALG1, ALPL, ANGPT1, ANGPT2, ANXA1, AOC3, APOA1, APOA4, APOB, APOC3, APOE, APOL1, APOL3, APOL4, AQP1, AQP11, AQP2,
ARHGAP24, ARHGEF11, ATF4, ATM, ATP6AP2, B2M, BASP1, BBS12, BCL2, BDKRB1, BGN, BICC1, BLK, BLVRA, BMAL1, BMP7, BRD4, BRS3, C1GALT1, C5AR1, CA1, CA2, CABIN1, CAD, CALB1,
CALD1, CARS1, CASP1, CASR, CAT, CC2D2A, CCL2, CCL28, CCL5, CCN2, CCN3, CCND1, CCR2, CCR5, CD151, CD2AP, CD36, CD38, CD40LG, CDC42, CDH13, CDKAL1, CDKN1A, CDKN1C, CDKN2A,
CEBPB, CEP290, CEP97, CETP, CFC1, CFH, CFHR5, CFTR, CHEK2, CISD2, CLC, CLCN5, CLCNKB, CLDN16, CLDN19, CLEC4E, CLU, CMA1, CNDP1, CNDP2, CNNM2, COL4A1, COL4A2, COL4A3, COL4A4,
COL4A5, COL4A6, COPD, COQ2, COQ6, COQ8B, COX8A, CREBBP, CRP, CSF1, CSF3, CST3, CTF1, CTLA4, CTNS, CTSD, CTSL, CX3CR1, CXCL8, CXCR3, CXCR6, CYBA, CYBB, CYGB, CYP24A1,
CYP2A6, CYP2B6, CYP2C8, CYP2C9, CYP2E1, CYP3A4, CYP3A5, DAO, DBH, DCN, DCTN6, DDAH1, DDAH2, DDIT3, DDN, DDOST, DHODH, DIANPH, DKK3, DPP4, DRD3, DST, EDA, EDN1, EDNRA,
EDNRB, EFNB2, EGF, EGFR, EGR1, EIF2AK3, ELMO1, ELOVL5, ENG, ENO1, ENPP1, EP300, EPO, ERAL1, ERCC1, ERCC4, ESR1, ETFA, EZR, F3, F7, FABP1, FABP2, FADS2, FAM20A,
FAS, FAT1, FCGR2A, FCGR2B, FCGR2C, FCGR3A, FCGRT, FERMT2, FGA, FGF13, FGF2, FGF23, FGFBP1, FGG, FLI1, FLT1, FMOD, FN1, FOXC1, FOXD3, FREM1, FRMD3, G6PC1, G6PD, GABPA,
GAD1, GAD2, GADD45G, GAS1, GATA3, GATM, GCK, GCKR, GFPT1, GH1, GHR, GJA1, GLA, GLIS2, GNB3, GP6, GPBAR1, GPR42, GPX4, GSTM1, GSTP1, GSTT1, GZMB, HAMP, HAVCR1,
HBA1, HBEGF, HES1, HFE, HFM1, HGF, HIF1A, HIPK2, HLA-A, HLA-DPA1, HLA-DPB2, HLA-DQA1, HLA-DRB1, HMGA2, HMGB1, HMOX1, HNF1A, HNF1B, HNF4A, HORMAD2, HOXA11, HOXD11, HPD, HRES1, HSD11B2,
HSPG2, ICAM1, ID1, IDO1, IFI27, IFNG, IFNL1, IFNL3, IFT122, IFT140, IGAN1, IGF1, IGFBP3, IGHG3, IHG1, IL10, IL13, IL17A, IL18, IL1A, IL1B, IL1RN, IL33, IL37, IL4,
IL6, ILK, INF2, INPP5E, INS, INSR, IQCB1, IRF5, IRS2, ITGAM, ITGB1, ITGB2, JADE1, JAG1, KAT2B, KCNMB1, KCNQ1, KCNQ1OT1, KDR, KEAP1, KIR3DS1, KL, KLK1, KLK4, KLRC4-KLRK1,
KLRK1, KMT2A, KMT2B, KMT2D, KNG1, KRT20, LAGE3, LAMB2, LCAT, LCN2, LEP, LEPR, LETM1, LIMS1, LIPC, LMX1B, LPA, LPAR2, LPL, LRP2, LTBR, LYZ, MAFB, MAP3K8, MAS1,
MBL2, MBL3P, MBTPS1, MGP, MIF, MIR1207, MIR141, MIR150, MIR151A, MIR191, MIR192, MIR200A, MIR21, MKI67, MKKS, MKS1, MLYCD, MMACHC, MMP10, MMP14, MMP2, MMP7, MMP9, MOK, MPO,
MPV17, MS4A1, MT-TT, MT4, MTHFR, MTOR, MTRR, MUC1, MXI1, MYH9, MYO16, MYO1E, NAMPT, NCAM1, NCF1, NCK1, NDST1, NEK8, NELFA, NES, NFE2L2, NFKB1, NGFR, NLRP1, NLRP3,
NOG, NOS2, NOS3, NOTCH1, NOTCH3, NOX5, NPHP1, NPHP4, NPHS1, NPHS2, NPPA, NPPB, NPPC, NPR1, NQO1, NR1H4, NR3C2, NR4A1, NRP1, NRP2, NSA2, NSD2, NUP107, OGA, OSGEP,
PALD1, PALLD, PARP1, PAX2, PCBD1, PCSK5, PDGFD, PDPN, PDSS2, PGR-AS1, PKD1, PKD2, PKHD1, PLA2G1B, PLA2G2A, PLA2G6, PLAUR, PLG, PODXL, POMC, PON1, PON2, POTEF, PPARA, PPARG,
PRKCB, PRKD1, PRODH, PROZ, PSD4, PSMB8, PSMD9, PTGS2, PTH, PTK2, PTK2B, PTPRVP, PTX3, PYCARD, RAB4A, RAC1, RAG1, RAMP2, RAPGEF5, RASAL1, RBM45, RBP4, RECQL4, RELB, REN,
RENBP, RETN, RGN, RNLS, RNU1-4, RPGRIP1L, RRM2B, RTN1, SAA1, SACM1L, SALL1, SCARB2, SCGB1A1, SCNN1A, SCNN1B, SCNN1G, SDC2, SEC61A1, SELL, SERPINE1, SERPINF1, SETD2, SFRP1, SGF29, SGK1,
SIRT1, SIRT3, SIX2, SKP2, SLC11A2, SLC12A1, SLC12A3, SLC15A2, SLC22A2, SLC22A6, SLC22A8, SLC2A1, SLC2A2, SLC33A1, SLC47A1, SLC7A7, SLC7A9, SLC9C1, SMAD3, SMAD7, SMARCAL1, SMPD1, SMURF2, SOAT1, SOCS3,
SOD1, SOD2, SORCS1, SORD, SOSTDC1, SP3, SPARC, SPECC1L, SPESP1, SPP1, SREBF1, SREBF2, SSB, SSTR4, STAB1, STAT3, STAT4, STAT6, STX2, SULT1E1, SV2B, SYNPO, TAGLN, TALDO1, TBPL1,
TBX1, TBX3, TCF7L2, TERT, TESC, TFAP2A, TFF3, TGFA, TGFB1, TGFB2, TGFBI, TGFBR1, TGFBR2, THAS, THBD, THBS1, THG1L, THY1, TICAM2, TIMP1, TIMP3, TINAG, TLR1, TLR2, TLR3,
TLR4, TLR8, TLR9, TM7SF2, TMED7, TMED7-TICAM2, TMEM138, TMEM216, TMEM231, TMEM237, TMEM67, TMSB4X, TNF, TNFRSF12A, TNFSF4, TP53, TP53RK, TPRKB, TPSD1, TREH, TREM1, TREX1, TRIM21, TRIM32, TRPC5,
TRPC6, TSC1, TSC2, TTC21B, TTR, TXN, TYROBP, TYRP1, UBD, UCHL1, UMOD, UNC13B, UTS2, VAMP8, VCAM1, VCAN, VDR, VEGFA, VHL, VIPAS39, VPS33B, VPS51, VTCN1, VWF, WDR19,
WDR73, WFS1, WNK1, WNT10A, WNT4, WT1, XDH, XPNPEP3, XYLT1, XYLT2, ZFP36, ZNF423, ZNRD2

Gene list: Kidney Diseases
